Organism: Saccharomyces cerevisiae
Source: YeastEnrichr library InterPro Domains 2019
Set type: genes whose proteins contain a domain or belong to a family

Genes (12):
CLD1, EAT1, ECM18, EEB1, EHT1, ICT1, IMO32, LDH1, LPX1, MET2, PPE1, TGL1

Set: Alpha/beta hydrolase fold-1
